PIP2(22:2(13Z,16Z)/16:0)
Homo sapiens, Harmonizome dataset HMDB Metabolites of Enzymes

Link: http://www.hmdb.ca/metabolites/HMDB10140
Set type: metabolite
Association: protein-metabolite associations by manual literature curation
Measurement: association by literature curation

Genes (80):
ACAP1 ASAP1 ATP10A ATP10B ATP10D ATP11A ATP11B ATP11C ATP8A1 ATP8A2 ATP8B1 ATP8B2 ATP8B3 ATP8B4 ATP9A CAVIN2 INPP5D INPPL1 PIGA PIGB PIGC PIGF PIGG PIGH PIGL
PIGM PIGN PIGO PIGQ PIGS PIGT PIGU PIGV PIGW PIGX PIGY PIGZ PIK3C3 PIK3CA PIK3CB PIK3CD PIK3CG PIP4P1 PIP4P2 PISD PITPNA PITPNB PITPNC1 PITPNM1 PITPNM2
PITPNM3 PLA1A PLCB1 PLCB2 PLCB3 PLCB4 PLCD1 PLCD3 PLCD4 PLCE1 PLCG1 PLCG2 PLCH1 PLCH2 PLCXD1 PLCXD2 PLCXD3 PLCZ1 PLEKHA8 PLSCR1 PLSCR2 PLSCR3 PLSCR4 PLSCR5 PLTP
PREX1 PTDSS1 PTDSS2 PTEN TPTE2
